# Elf1 (E74 like ETS transcription factor 1) (part 4 of 4)

Organism: Mus musculus
Source: UniBind robust binding sites
Method: ChIP-seq peaks with a well-placed motif match, within 1000 bases of a transcription start site; from most of the collection's experiments

Genes with a site, most supported first, continued:
ENSMUSG00000103367, Gm37306, Adss2, ENSMUSG00000103636, Gm37033, Gm37267, Mir6904, Gm38293, Pycr2, ENSMUSG00000102234, Susd4, Hlx, Mtarc2, Gm37239, Smyd2, Prox1, Prox1os, Vash2, Gm38161, Traf5, Gm26879, Cd46, Cr2, Akap12, Gm24726,
Utrn, Gm48843, Gm37299, Gm48854, Txlnb, Gm48546, Gm33056, Ifngr1, Il20ra, Map3k5, Gm48189, Stx7, Enpp1, Mir6905, Arg1, ENSMUSG00000112758, Zup1, Calhm6, Tspyl4, Hdac2, ENSMUSG00000097742, Fyn, Rev3l, Traf3ip2os1, Gm31992,
Mir3473b, Gm48670, ENSMUSG00000111171, Prdm1, Gm35154, Lin28b, Gm26257, Gm47644, Cep85l, Gm47641, Ranbp2, Mcu, ENSMUSG00000071280, Vsir, Pcbd1, Prf1, Pald1, D830039M14Rik, ENSMUSG00000112710, Supv3l1, 4930507D05Rik, Stox1, Sirt1, Gm31763, Reep3,
Gm47078, Ank3, Ipmk, ENSMUSG00000112789, Mif, Gm5134, Dip2a, Slc19a1, Trpm2, Icosl, ENSMUSG00000112623, Gm47015, ENSMUSG00000095615, Pcsk4, Reep6, Adamtsl5, Klf16, Gm49322, Btbd2, Timm13, Gadd45b, ENSMUSG00000085779, Atcay, Tjp3, Tbxa2r,
Tektip1, Smim24, Gm16104, Nfic, Celf5, S1pr4, Gm38560, Gm40723, Gm37908, Ckap4, ENSMUSG00000112326, Gm48465, Spic, Arl1, Gm4925, Tmpo, Lta4h, Nr2c1, Tmcc3, Plxnc1, Socs2, 5730420D15Rik, ENSMUSG00000112289, ENSMUSG00000112354, Gm48768,
Gm34574, Dusp6, Gm19233, Zdhhc17, Gm48851, Rpl6l, ENSMUSG00000111968, ENSMUSG00000111883, Tph2, A930009A15Rik, Gm26579, Cpm, ENSMUSG00000112458, 4933411E08Rik, Dyrk2, 4930477N07Rik, Gm38289, Gns, Slc16a7, Gm47862, Avil, Mettl1, Eef1akmt3, Arhgef25, Dtx3,
F420014N23Rik, Shmt2, Atp5f1b, ENSMUSG00000111947, Ankrd52, ENSMUSG00000088393, Pa2g4, Ikzf4, Suox, Patz1, 4921536K21Rik, Dusp18, Tcn2, Sec14l2, Rnf215, Osm, Lif, Mtmr3, Emid1, Xbp1, Gm11966, Pold2, ENSMUSG00000084280, ENSMUSG00000084231, Gm11992,
Sun3, Ikzf1, Fignl1, Plek, Cnrip1, Vps54, Tmem17, Gm12094, Eml6, Bod1, Nsg2, Rhbdf1, Sh3pxd2b, Stk10, ENSMUSG00000085090, Gm12124, Ccnjl, Rnf145, Ebf1, Gm37695, Gm12160, Nipal4, ENSMUSG00000092894, Gm12195, Hnrnph1,
Grm6, Msantd5, Platr20, Ube2b, Gm12204, Tcf7, 9530068E07Rik, Kif3a, A430108G06Rik, Il4, Slc22a21, Acsl6, Slc36a1os, Irgm2, Zfp39, ENSMUSG00000086063, Gm12714, Rai1, Tom1l2, Drc3, Alkbh5, Mir5100, Natd1, ENSMUSG00000080912, Aldh3a2,
Adora2b, Zswim7, Ttc19, Gm27194, ENSMUSG00000084020, Gm10428, Hs3st3b1, Usp43, Aurkb, Aloxe3, Cyb5d1, Naa38, Plscr3, Slc16a11, Mir7115, Vmo1, Pld2, ENSMUSG00000072768, Spag7, Derl2, Mis12, Wscd1, ENSMUSG00000105756, Atp2a3, P2rx1,
P2rx5, Gm28180, Hic1, Slc43a2, ENSMUSG00000085088, Flot2, Eral1, Fam222b, Rab34, Spag5, Slc46a1, Nos2, Wsb1, AU040972, ENSMUSG00000070354, Evi2a, ENSMUSG00000084969, Atad5, Adap2os, Gm11418, Ccl2, Rffl, Mmp28, Ccl9, Ccl6,
Ccl3, ENSMUSG00000088091, Ska2, Prr11, Ppm1e, ENSMUSG00000096205, ENSMUSG00000088184, ENSMUSG00000098943, ENSMUSG00000105025, ENSMUSG00000085972, ENSMUSG00000084796, Mir142b, Mir142, Or4d2b, Srsf1, Gm11508, Msi2, C030037D09Rik, Scpep1, Gm11496, Ankrd40, Abcc3, Xylt2, Gm11542, Samd14,
Pdk2, Itga3, Spop, Nxph3, Zfp652, Abi3, Gngt2, Hoxb13, Scrn2, Lasp1, ENSMUSG00000093013, Arl5c, Fbxl20, Gm22059, Thra, Nr1d1, Gjd3, Krt222, Dhx58, Stat3, Tubg2, Mpp3, Lsm12, Hrob, Grn,
Itga2b, Fmnl1, Map3k14, ENSMUSG00000078635, Nsf, Dcaf7, Icam2, Pecam1, Milr1, Smurf2, ENSMUSG00000099125, Gm11707, Gm11714, Pitpnc1, Prkar1a, Abca6, Kcnj2, Ttyh2, Dnai2, Cd300a, Cd300ld, Cd300c2, Cd300e, Cdr2l, ENSMUSG00000085072,
Galk1, Wbp2, Foxj1, Ubald2, Sphk1, Snhg16, Snord1c, Septin9, Gm11732, Gm34418, Gm11724, Birc5, Tha1, Cbx4, Gaa, Card14, Chmp6, Aatk, Actg1, ENSMUSG00000093264, Mir6935, Slc25a10, ENSMUSG00000086929, Fasn, Tex19.2,
Foxk2, Gm26520, Dtnb, Dnmt3aos, Adcy3, Hs1bp3, ENSMUSG00000097627, Lpin1, Gm49326, Gm48398, ENSMUSG00000057160, Rrm2, ENSMUSG00000113745, Rsad2, Adi1, Prkar2b, Crppa, ENSMUSG00000091007, Arl4aos, ENSMUSG00000114166, ENSMUSG00000064489, Gm47552, Gm24296, Ppp2r3c, Prorp,
Ralgapa1, ENSMUSG00000046747, ENSMUSG00000092949, Gm24233, Gm47518, Gm31447, Pole2, Gm47545, Sav1, Nin, Gm48747, ENSMUSG00000112950, Actr10, ENSMUSG00000114028, Mir5135, Rab15, ENSMUSG00000112551, Pals1, Zfyve26, Gm47766, Gm49654, ENSMUSG00000113303, Entpd5, Bbof1, Ylpm1,
Prox2, Gm38355, Dlst, 4732487G21Rik, ENSMUSG00000086689, Spata7, Ptpn21, 4930474N09Rik, Gm47139, Foxn3, Gm26839, Calm1, ENSMUSG00000095174, Gm47650, Setd3, Ccnk, Slc25a29, Mir345, Begain, Wdr20, Cdc42bpb, Tnfaip2, Siva1, Zbtb42, ENSMUSG00000103898,
Cep170b, Cdca4, Nudt14, Pacs2, Crip1, ENSMUSG00000096638, ENSMUSG00000102502, Ighv1-12, ENSMUSG00000103873, Ighv1-76, ENSMUSG00000105123, Ighv1-82, Esyt2, Gm48079, ENSMUSG00000101814, 2810429I04Rik, Net1, Pitrm1, Ero1b, Gm48445, Gm48455, Gpr137b, AW209491, Inhba, ENSMUSG00000076746,
Gm18131, Nkapl, Zkscan4, H2ac15, H2bc15, ENSMUSG00000105580, Gm11292, Abt1, ENSMUSG00000104750, H4c4, H2bc6, ENSMUSG00000080741, Slc17a4, Carmil1, Gm22013, Acot13, Tdp2, Aldh5a1, ENSMUSG00000086448, Dusp22, Hus1b, Serpinb9b, Gm6093, Gm47916, Tubb2b,
Slc22a23, Gm47711, Ly86, ENSMUSG00000100932, ENSMUSG00000114732, Gm26877, Gm48570, Tmem170b, Sirt5, Mcur1, Gm34084, Cap2, ENSMUSG00000114752, Kif13a, Rnf144b, Fam120a, Susd3, Fbxw17, Gadd45g, 4833439L19Rik, Hk3, Mxd3, Tmed9, Caml, Macroh2a1,
Tifab, Gm47918, Dapk1, Ctla2a, Gm49391, Gm3604, ENSMUSG00000095876, Gm47602, 1700024I08Rik, Zfp367, Gm47513, Gm31218, Slc71a2, ENSMUSG00000110393, Uqcrb, Ramacl, Fastkd3, Mtrr, Tert, Erap1, Arsk, Skic3, ENSMUSG00000114554, Gm4813, Mir9-2,
ENSMUSG00000102969, Gm8447, Ccnh, Atg10, Gm4814, Arsb, Gm47210, Wdr41, Zbed3, Iqgap2, Hmgcr, Gm48579, Lncenc1, Gm47577, Marveld2, Slc30a5, Cd180, Trappc13, Trim23, Shld3, Adamts6, 3830408C21Rik, Ercc8, Ndufaf2, ENSMUSG00000114307,
Gm38397, Mier3, Gm15287, Map3k1, ENSMUSG00000085204, Ankrd55, Gm48876, Gm47850, Plpp1, Emb, Gm17509, Zbtb35, ENSMUSG00000072723, Gm26661, Atxn7, Gm47743, Top2b, Thrb, Gng2, Dnajc9, Vdac2, Gm18276, Rps24, ENSMUSG00000114232, Gm32307,
ENSMUSG00000104183, Actr8, Sfmbt1, Stimate, Tmem273, ENSMUSG00000115523, Tspan14, Dydc1, Gm5624, Txndc16, Gpr137c, Ero1a, Styx, Gm18811, Gch1, Fbxo34, Gm49004, Gm49120, Parp2, Rpph1, Pip4p1, Gm49038, Rnase6, Ang2, Gm16617,
Gm49086, Trav13d-4, Trav11n, Trav14n-3, Trav16, Trav13-5, Oxa1l, Slc7a7, Prmt5, Cebpe, Homez, Mdp1, Rnf17, Zmym5, 2410022M11Rik, Fgf9, Phf11a, Ebpl, Kpna3, ENSMUSG00000099039, Gm37820, Fdft1, Blk, Esco2, Kctd9,
Cdca2, Gm49417, Xpo7, 2410012E07Rik, Fndc3a, Gm49293, Lpar6, Gm4278, Lcp1, ENSMUSG00000089733, Gm49001, Dgkh, Vwa8, Kbtbd6, Elf1, Olfm4, ENSMUSG00000054391, Klf12, Tbc1d4, Lmo7, ENSMUSG00000053821, Mir5130, Kctd12, Scel, Farp1,
Gm33299, Dock9, Gpr183, Timm8a2, Ggact, 4930594M22Rik, Fyb1, Rictor, Capsl, Il7r, Amacr, Zfr, Mtmr12, Myo10, Retreg1, Ropn1l, Gm49208, Laptm4b, Rnf19a, Gm49262, ENSMUSG00000093021, Gm49282, Gm16137, Gm35019, Azin1,
Gm49077, ENSMUSG00000115547, ENSMUSG00000095297, ENSMUSG00000097232, ENSMUSG00000060530, Trps1, Mir1907, Deptor, Sntb1, Zhx2, Washc5, Nsmce2, Dnaaf11, ENSMUSG00000101132, Gm37042, Gm9568, Ccdc166, Dgat1, Scrt1, Catsperq, Adck5, ENSMUSG00000116145, Pvalb, Rac2, Card10,
Lgals1, Ankrd54, Maff, Cbx6, Npcd, Gm49412, Rpl3, ENSMUSG00000105167, Tab1, A430088P11Rik, Gm49512, Zc3h7b, Tob2, Gm49476, Mei1, Tnfrsf13c, Pheta2, n-R5s41, Pacsin2, Ttll12, Pnpla3, Mir6392, Rtl6, Prr5, Nup50,
5031439G07Rik, Lncppara, Trmu, Gm49548, ENSMUSG00000093394, Sbf1, Klhdc7b, Shank3, ENSMUSG00000118456, Yaf2, Prickle1, Ano6, ENSMUSG00000097643, 4833422M21Rik, Scaf11, Hdac7, Vdr, Ccdc184, Ddx23, Fkbp11, Rhebl1, Spats2, Cers5, Lima1, Gm49474,
Tmt1a, Pou6f1, Smagp, Acvrl1, Tamalin, A330009N23Rik, Eif4b, Calcoco1, ENSMUSG00000099099, Hoxc10, Hoxc9, Hoxc4, Zfp385a, ENSMUSG00000085048, Crebbp, Adcy9, Tfap4, Hmox2, Mgrn1, Glyr1, Ubn1, Mettl22, Usp7, Gm25805, Ciita,
Socs1, Tnp2, Rmi2, ENSMUSG00000093897, ENSMUSG00000076258, Mir193b, Ntan1, ENSMUSG00000099314, Cep20, Gm49517, Abcc1, Pkp2, Gm24927, P2rx6, Lrrc74b, Dgcr2, Gm20518, Ess2, Rtn4r, Tbx1, Septin5, Yeats2, ENSMUSG00000116922, Ehhadh, Tmem41a,
Liph, St6gal1, BC106179, 9030404E10Rik, Gm49757, Gm49756, ENSMUSG00000116581, Xxylt1, ENSMUSG00000116617, Tnk2, Sec22a, Cd86, Arhgap31, B4galt4, Gm49735, Sidt1, Cd200r1, BC016579, Gm15591, Abhd10, Gm49581, Filip1l, St3gal6, Ftdc2, Pros1,
Bach1, ENSMUSG00000116582, Eva1c, Il10rb, ENSMUSG00000116782, Ifngr2, Mrps6, Slc5a3, Gm49711, Cbr3, Gm49618, ENSMUSG00000116947, Gm48978, Ripply3, Pigp, Ttc3, Ets2, Get1, Fam3b, Gm4829, Tmem242, Synj2, Tmem181a, Gm6553, 4930452A19Rik,
Gm49959, Acat2, Phf10, Zfp960, Lix1, Zfp948, Zfp760, Zfp947, ENSMUSG00000098164, Tnfrsf12a, Paqr4, Srrm2, Meiob, Cramp1, Clcn7, Unkl, Capn15, 1700022N22Rik, Decr2, Gm50274, Dusp1, Syngap1, Pacsin1, Tcp11, Gm49874,
Tead3, Gm49868, Cdkn1a, Pi16, ENSMUSG00000117575, Tbc1d22b, Tmem217b, Gm28052, Cmtr1, Ccdc167, ENSMUSG00000117434, Glp1r, Umodl1, Abcg1, ENSMUSG00000097305, Myo1f, Marchf2, ENSMUSG00000092512, AA388235, Hsd17b8, Brd2, H2-DMa, H2-DMb1, Psmb8, Tap2,
Gm20496, ENSMUSG00000083522, Rnf5, Ppt2, Gm20460, Neu1, ENSMUSG00000096022, Aif1, Lta, Mir6974, Tubb5, ENSMUSG00000087443, ENSMUSG00000073405, BC023719, Trim10, ENSMUSG00000090556, ENSMUSG00000118642, Cd2ap, Gm25008, 1600014C23Rik, Vegfa, Cul9, Trem3, Satb1, ENSMUSG00000103753,
Gm5094, Sult1c2, Ebi3, Chaf1a, Gm49887, Cd70, Fer, A930002H24Rik, Ralbp1, Gm49871, ENSMUSG00000117229, E330032C10Rik, Xdh, Memo1, Rasgrp3, Qpct, Cdc42ep3, Gemin6, Arhgef33, Gm10190, Cdkl4, Eml4, C430042M11Rik, ENSMUSG00000117442, ENSMUSG00000096415,
Ppm1b, 1110020A21Rik, ENSMUSG00000117628, Calm2, Gm30794, Epcam, Msh2, Jcad, ENSMUSG00000063087, Gm34804, Mir1893, Gm28529, Rab18, Npc1, Ttc39c, Gm50063, Cabyr, Hrh4, Taf4b, Aqp4, A830021F12Rik, Dtna, Fhod3, ENSMUSG00000054745, Wdr33,
Stard4, Reep5, Egr1, Ctnna1, Mzb1, Smim33, Ube2d2a, Gm41693, Pcdhb16, Pcdhgc4, Arap3, Gm23205, Nr3c1, Fem1c, Gramd2b, Slc12a2, ENSMUSG00000080779, Camk2a, Pdgfrb, Gm50338, Gm50119, Impa2, Gm4402, Tcf4, 4930503L19Rik,
Stard6, ENSMUSG00000088689, Gm23119, Smad7, ENSMUSG00000118004, Smad2, ENSMUSG00000087838, Gm2176, Gm50211, ENSMUSG00000118254, 4930445N18Rik, Gm50413, Tshz1, Cndp2, Aldh3b1, Gm50327, Acy3, Gm16312, Gstp1, Gstp3, Cdk2ap2, Ppp1ca, Gm50251, Rhod, A930001C03Rik,
Cd248, ENSMUSG00000098803, Pacs1, 4930481A15Rik, Drap1, AI837181, Ccdc85b, Gm50315, ENSMUSG00000043488, Neat1, ENSMUSG00000098543, ENSMUSG00000098974, ENSMUSG00000098986, Tigd3, Pola2, Batf2, Ehd1, Gm14963, Gm50198, Zfta, Slc22a8, Gng3, Ints5, Gm50343, Gm50345,
ENSMUSG00000118330, Slc15a3, ENSMUSG00000118027, Ms4a1, Ms4a4b, Ms4a6d, Gm45116, Gm50277, Cemip2, Smc5, Tjp2, Pip5k1bos, ENSMUSG00000118001, Insl6, Pdcd1lg2, Brd10, Gm50373, Sgms1os1, Stambpl1, Acta2, ENSMUSG00000087783, Gm50112, A330032B11Rik, Kif11, Pik3ap1,
Arhgap19, Frat1, Frat2, Pyroxd2, Hpse2, 4933403J19Rik, Gm6951, Slf2, Lbx1, Fbxl15, Trim8, Arl3, Sfxn2, As3mt, Cnnm2, Sh3pxd2a, Gm19557, Cfap58, 4833407H14Rik, Pdcd4, Gpam, ENSMUSG00000118099, ENSMUSG00000099746, Ccdc186, Ablim1,
4930449E18Rik, ENSMUSG00000117871, Mir3086, Sfxn4, Fam107b, Sec61a2, ENSMUSG00000085818, Echdc3, Gm37730, Trdmt1, Gm37126, Mrc1, 4921504E06Rik, Etl4, Gm53031, Uap1l1, Npdc1, Bmyc, Nacc2, ENSMUSG00000087595, Gpsm1, Med22, Rpl7a, Gm23969, Adamts13,
Mrps2, Ralgds, ENSMUSG00000099041, Ntmt1, Ass1, Prrc2b, St6galnac6, Eng, Sh2d3c, Stxbp1, Snora65, Pbx3, Hspa5, Gm13448, Traf1, Gm35202, Gm27197, Gm25081, Qtman, Zeb2, Gm13481, Gm13531, ENSMUSG00000053472, Gm13546, Gm13544,
Acvr1c, Tanc1, Wdsub1, ENSMUSG00000082330, Marchf7, Dpp4, Gca, Csrnp3, Ttc21b, Klhl23, Tlk1, Slc25a12, ENSMUSG00000087789, Dlx1, Dlx1as, Pdk1, Sp3os, Sp9, Cerkl, Gm13686, Zswim2, Or4c35, Ptprj, Mapk8ip1, Trp53i11,
Api5, ENSMUSG00000085417, Fbxo3, 4931422A03Rik, Hipk3, Platr14, Tcp11l1, Qser1, Pax6, Mettl15, Slc12a6, Fmn1, ENSMUSG00000085448, Scg5, ENSMUSG00000084028, Gm14137, Itpka, Ltk, Tyro3, Capn3, Ckmt1, Ctdspl2, Mageb3, ENSMUSG00000081219, Gatm,
Secisbp2l, Itpripl1, Zfp661, Mtln, Gm23101, Gm14009, Anapc1, Zc3h6, Gm10762, Gm56350, ENSMUSG00000086637, Mavs, Rnf24, Rassf2, Slc23a2, Gpcpd1, Kif16bos, Rrbp1, ENSMUSG00000086384, Rbbp9, Ralgapa2, Kiz, Thbd, Gm25866, Zfp1004,
Zfp937, Zfp1005, Zfp345, Abhd12, Ninl, Nsfl1c, Mir1953, Nol4l, Eif2s2, Acss2, Gm15557, Rbm39, Epb41l1, Dlgap4, 4930405A21Rik, ENSMUSG00000074629, Sla2, Platr27, Bpi, Snhg17, Mafb, Gm11455, Wfdc2, Ube2c, ENSMUSG00000086453,
Neurl2, Cd40, Elmo2, Cebpb, Mc3r, Gm20490, ENSMUSG00000087442, Rab22a, Ppp4r1l-ps, Vapb, Npepl1, Gnasas1, ENSMUSG00000098342, ENSMUSG00000098535, Gnas, Nelfcd, Ctsz, Gm14444, Gm14392, ENSMUSG00000078865, Zfp972, Taf4, 4921531C22Rik, Ythdf1, Zbtb46,
Samd10, Zc2hc1a, Hey1, Tpd52, Gm17806, Chmp4c, Ca13, Mir3092, Pld1, Sec62, ENSMUSG00000097786, Skil, Anxa5, 1810062G17Rik, Mir7009, Exosc9, ENSMUSG00000094007, Gm12564, Gm43820, Hspa4l, Gm40040, Jade1, D3Ertd751e, Sclt1, Slc7a11,
Gm37199, Noct, Rab33b, Gm38160, Setd7, ENSMUSG00000102808, Gm20402, Wwtr1, Tsc22d2, ENSMUSG00000106553, Erich6, ENSMUSG00000105226, Gm25572, ENSMUSG00000036381, Mir8120, ENSMUSG00000103620, ENSMUSG00000097968, Shox2, Lxn, Schip1, Ppm1l, Gm25846, Tmem144, Tlr2, Mnd1,
Glt28d2, Gm37240, ENSMUSG00000106508, Lrba, Fcrl1, Arhgef11, ENSMUSG00000093230, Cct3, Tsacc, Mir7011, Sema4a, 1500004A13Rik, Hcn3, ENSMUSG00000086718, Gm43737, ENSMUSG00000086389, Gm15417, Pbxip1, Adar, Gm8969, Il6ra, Gm42809, Gm23723, Gm43712, Snapin,
S100a14, S100a2, S100a4, Them4, Celf3, Snx27, Tuft1, ENSMUSG00000085250, ENSMUSG00000084058, Rfx5, Tnfaip8l2, Otud7b, H2bc21, H2ac20, H2ac19, Gm20632, ENSMUSG00000106587, ENSMUSG00000093507, Gm42743, Gm20628, H2bc18, Cd160, Gm43073, Fmo5, Pde4dip,
Gm42819, Wars2, Gm43121, Gm42939, Gm43134, Gm43387, Dclre1b, Ap4b1, Gm43064, Slc16a1, Ppm1j, Mov10, ENSMUSG00000000562, Gm53046, Cimap3, ENSMUSG00000106093, Chil5, Rbm15, Strip1, ENSMUSG00000078604, Gm12524, Gm29736, Gm43542, Snx7, F3,
Gm43823, Abcd3, Gclm, Snora24, ENSMUSG00000104960, Ank2, Alpk1, Fam241a, Elovl6, Gm35986, ENSMUSG00000092701, Casp6, Gm43351, ENSMUSG00000104579, Hadh, Cyp2u1, ENSMUSG00000097761, Slc9b2, Slc39a8, ENSMUSG00000106439, Ddit4l, Tspan5, Gbp3, Gm42705, Gm43240,
ENSMUSG00000106361, Mcoln2, Gm25757, Rabggtb, ENSMUSG00000065463, Gm24494, 1810013D15Rik, Cth, ENSMUSG00000085295, Tox, Plekhf2, Trp53inp1, Ccne2, ENSMUSG00000085027, Rbm12b1, Klhl32, Ufl1, Manea, ENSMUSG00000083872, Bach2os, Rigi, Ubap1, Rpp25l, Sigmar1, Il11ra1,
Cd72, Sit1, Spag8, Gm12678, Grhpr, Hemgn, 4930522O17Rik, Tmem38b, Elp1, Abitram, Epb41l4b, Hsdl2, Slc31a2, Rgs3, Whrn, Megf9, Gm11268, Psip1, ENSMUSG00000054351, Mtap, ENSMUSG00000098669, Atg4c, Dnajc6, Gm37253, Pcsk9,
Ttc4, Lrp8, Lrp8os3, Echdc2, ENSMUSG00000083957, Zfyve9, Nrdc, Eps15, Rnf11, Cyp4b1-ps2, Atpaf1, Faah, Rad54l, ENSMUSG00000028700, Urod, Hectd3, Plk3, St3gal3, Tmem125, Gm12862, Svbp, Edn2, ENSMUSG00000089588, Akirin1, Rragc,
Gm12905, Fhl3, Csf3r, Map7d1, 5730409E04Rik, Tlr12, Phc2, Hpca, ENSMUSG00000087575, ENSMUSG00000082468, Gm12979, Tmem39b, Gm12967, ENSMUSG00000099322, 1700003M07Rik, Ptpru, Rab42, Rcc1, Atp5if1, Gm12999, Dnajc8, Xkr8, Fgr, Map3k6, Wdtc1,
Gm29942, Stmn1, ENSMUSG00000092812, Tmem50a, Runx3, ENSMUSG00000086884, Srsf10, C1qb, ENSMUSG00000085833, Alpl, ENSMUSG00000078519, Sh2d5, Rnf186, Mrto4, Emc1, Fblim1, Fhad1, Kazn, Prdm2, ENSMUSG00000028590, Dhrs3, Tnfrsf8, Plod1, Mad2l2, Gm13209,
Rpsa-ps12, Kif1b, Clstn1, ENSMUSG00000084807, Gm13067, Gpr157, Rere, Thap3, Zbtb48, Plekhg5, Espn, Acot7, ENSMUSG00000098385, BC039966, Vwa1, Gm25982, Tnfrsf18, ENSMUSG00000092698, Cdk14, Fam237b, Sri, Gm15730, Gm42684, Abcb4, Hgf,
Kmt2e, Agap3, ENSMUSG00000104190, Asb10, Paxip1, Tyms, Hadha, Hadhb, Tmem214, Agbl5, Slc5a6, Atraid, Ift172, AI839979, ENSMUSG00000088514, Gm15613, Ctbp1, Gm42965, Gm43457, Gm42867, Msantd1, Gm43791, Lrpap1, Sh3tc1, Mrfap1,
Gm43020, Gm43184, Gm42982, Med28, ENSMUSG00000029089, Gm43753, Rell1, Klhl5, Rfc1, Ube2k, N4bp2, ENSMUSG00000106978, Rbm47, Gm26725, Gm43343, Gm42466, Atp8a1, Gm5108, Gm43717, C78283, Usp46, Rasl11b, Gm34648, ENSMUSG00000106863, Cxcl2,
Cnot6l, Gm42602, Gm42601, Gm43147, Gm33100, Cfap299, ENSMUSG00000089809, Hnrnpdl, ENSMUSG00000088742, Hpse, ENSMUSG00000104684, Zfp951, ENSMUSG00000106438, Lrrc8d, ENSMUSG00000060730, Slc26a1, A630023P12Rik, Ulk1, Gm42778, Ccdc121rt3, Gm43246, ENSMUSG00000104576, ENSMUSG00000105031, Gm17122, Ssh1,
Gm42913, Tchp, 4930515G01Rik, 4930519G04Rik, ENSMUSG00000086054, Hnf1aos2, Sppl3, Gm13829, 4930401G09Rik, Gm13832, Sirt4, ENSMUSG00000081282, 4933424N20Rik, BC051077, ENSMUSG00000098072, Fbxo21, ENSMUSG00000088085, Tesc, Gm42545, Gm43785, Gm43274, Gm10390, Drc10, Tpcn1, Cfap73,
Rasal1, Gm15749, Tmem116, Pptc7, Gm15842, Fam216a, Gpn3, Atp2a2, Ift81, P2rx7, Gm10064, Gm42651, Tmed2, Ncor2, Nipsnap2, Tpst1, Gm42885, Lat2, Abhd11os, ENSMUSG00000106913, Hip1, Gm42731, Gm42533, Myl10, ENSMUSG00000090873,
Tfr2, Agfg2, Get4, Gpr146, C130050O18Rik, Mrm2, Nudt1, Snx8, Gm42805, Chst12, Amz1, Card11, Tnrc18, Fscn1, Rbakdn, Zfp12, Gm15708, Trrap, Smurf1, Slc46a3, Slc7a1, ENSMUSG00000087647, Gm15409, ENSMUSG00000108207, Gm15411,
B3glct, ENSMUSG00000107387, Vps50, Rnps1-ps, Coxfa4, Tes, Gm15473, Ndufa5, Asb15, Gm37978, Impdh1, Garin1b, Ccdc136, ENSMUSG00000092956, Zc3hc1, ENSMUSG00000086542, Mkln1, Mkln1os, Agbl3, Slc23a4, Dgki, Creb3l2, Trim24, Zc3hav1l, Fmc1,
Kdm7a, Gm49041, Gm26008, 8030453O22Rik, Clec5a, Trbv1, Gm38276, Trbv2, Trbv13-2, Trbv31, Zyx, Cul1, ENSMUSG00000052241, Zfp282, Zfp212, Zfp956, Zfp777, Gm38804, Gimap9, Gimap4, Gimap7, Gsdme, ENSMUSG00000108236, Snx10, Rps8-ps3,
Hoxa1, Hotairm1, ENSMUSG00000098537, Hoxa3, Gm28308, Hoxa10, Jazf1, Creb5, Mindy4, Ppm1k, Abcg2, Gm4761, Igkv14-100, Igkv10-96, Igkv4-58, Gm23346, Atoh8, Ggcx, Gm26640, Suclg1, ENSMUSG00000108264, B230319C09Rik, Cyp26b1, Tgfa, Timcc,
ENSMUSG00000101655, Mxd1, Nfu1, 4930512J16Rik, Gm44207, Iqsec1, Lrig1, Gm20696, Eif4e3, Gm6681, Creld1, Raf1, ENSMUSG00000107994, Mir7660, H1f8, Gm23527, Zfp422, Rassf4, Cacna1c, Fbxl14, Rad52, ENSMUSG00000097831, Gm15856, ENSMUSG00000108090, Necap1,
Pex5, Lag3, Pianp, Iffo1, Ltbr, 9330179D12Rik, Cracr2a, Foxm1, Rhno1, Gm44067, BC035044, BC064078, Gm16186, Clec2d, Ybx3, Smim10l1, Gm44084, Eps8, Aebp2, Gm44013, Bcat1, Irag2, ENSMUSG00000108161, Tm7sf3, ENSMUSG00000107964,
Ppfibp1, Klhl42, Gm15767, Dennd5b, Gm21814, Gm5340, Cacng8, Rps9, Rdh13, Eps8l1, Tnni3, Gm15873, Tmem150b, Zfp580, Zfp667, Zfp773, Gm3912, ENSMUSG00000110139, 2810047C21Rik1, Zik1, Napa, Inafm1, Gm29442, Pnma8c, ENSMUSG00000108807,
Mill2, Irf2bp1, Dmwd, Mir3100, Six5, Gipr, ENSMUSG00000089636, A930016O22Rik, Nkpd1, Zfp296, Cblc, Zfp111, Zfp93, Zfp61, ENSMUSG00000108567, Cadm4, Cd79a, Gm44970, Zfp526, Erf, ENSMUSG00000108579, Tgfb1, ENSMUSG00000108592, Dll3, Timm50,
Nccrp1, Lgals7, Gm44699, Actn4, Kcnk6, Sipa1l3, Zfp260, Zfp146, Gm5113, Proser3, Mir9769, Kmt2b, Mir3569, Zbtb32, Gapdhs, Gm29439, Hpn, Gm10640, ENSMUSG00000099536, Pdcd2l, ENSMUSG00000086184, Nudt19, ENSMUSG00000097509, Zfp507, E130304I02Rik,
Zfp939, ENSMUSG00000046372, Gm33989, Zfp975, Zfp819, Gm26247, Mybpc2, Spib, ENSMUSG00000109111, Gm15545, Prmt1, Scaf1, Dkkl1, Lin7b, Kcna7, Ftl1, ENSMUSG00000110350, Fut1, Cyth2, Gm45444, Gm45674, Abcc6, Gm45282, Nipa2, ENSMUSG00000087178,
Rps12l1, Gm44506, Mir6416, Tars3, Slco3a1, ENSMUSG00000087896, Mfge8, Abhd2, ENSMUSG00000108387, Anpep, Idh2, Man2a2, Furin, Gm44851, Crtc3, Gm44899, ENSMUSG00000093107, Mir1839, Whamm, Mex3b, ENSMUSG00000109383, Stard5, Gm16638, Fah, Eed,
E230029C05Rik, Ccdc83, Rab30, Ddias, Prcp, Gm8309, Gm15416, Gm44633, Usp35, Kctd21, Ndufc2, Tsku, Gm44507, ENSMUSG00000055446, Emsy, Gm33882, Mogat2, Map6, Tpbgl, ENSMUSG00000097974, Slco2b1, Xrra1, Spcs2, Kcne3, ENSMUSG00000110301,
Folr1, Stim1, Or52b4i, Or51d1, Trim30c, Ppfibp2, Nlrp10, Sbf2, Gm45614, Xylt1, Gm45153, Arl6ip1, Gm23229, Gm44652, Coq7, Uqcrc2, Rbbp6, ENSMUSG00000108452, Slc5a11, Sbk1, Lat, Tlcd3b, Taok2, Gm21984, Maz,
ENSMUSG00000108617, ENSMUSG00000064429, Spn, Zfp771, Zfp689, B130055M24Rik, Tial1, Gm32816, Gm44647, Tacc2, Plekha1, ENSMUSG00000086108, Gm10584, Gm44891, ENSMUSG00000109137, Eef1akmt2, ENSMUSG00000097595, Zranb1, Gm15718, Mgmt, Glrx3, Pwwp2b, Zfp511, Tubgcp2, Echs1,
Tmem80, Deaf1, Taldo1, Cd151, Gm10575, Ap2a2, Mrpl23, Gm37364, Tnfrsf22, Shank2, Cttn, Gm14376, Arhgef18, Mcoln1, Atp11a, Slc9d1, Dcun1d2, ENSMUSG00000107742, ENSMUSG00000084945, Gm16350, Gm37844, Vps36, Thsd1, Slc25a15, 1810012K16Rik,
Plat, Gpat4, ENSMUSG00000103925, Ido1, ENSMUSG00000088736, Adam9, Tm2d2, Tacc1, Gm45413, Wrn, Mir6395, Gm35520, Fgf20, Micu3, Mir7666, Vps37a, Cnot7, Gm16192, Gm6329, Snx25, Gm15634, Casp3, Primpol, Gm31786, Wwc2,
Dctd, Wdr17, Sap30, Hmgb2, Tma16, Gm20422, Lpar2, Tmem161a, Lrrc25, ENSMUSG00000080058, Ushbp1, Abhd8, Slc27a1, Mir6769b, B3gnt3, Nwd1, Sin3b, Tom1, Gm45822, Nr3c2, Arhgap10, ENSMUSG00000097882, Rbmxl1, Gypa, Gm9725,
Prkaca, Ier2, Lyl1, Calr, ENSMUSG00000092826, ENSMUSG00000118643, Gm25506, Zfp791, Orc6, Vps35, Mylk3, ENSMUSG00000098439, Zfp423, Rpgrip1l, Fto, Gnao1, Gm30606, Amfr, Cklf, Pdp2, Ces2g, Exoc3l, Fhod1, Zdhhc1, Hsd11b2,
Agrp, Gm5914, Pard6a, Acd, Pskh1, Psmb10, ENSMUSG00000054069, Vps4a, Gm16208, Zfhx3, Gm38318, Zfp821, Zfp612, Hydin, Pdpr, ENSMUSG00000084808, Syce1l, Cmip, Plcg2, Osgin1, Hsdl1, Dnaaf1, Cotl1, Usp10, ENSMUSG00000092329,
Gm38379, Mir7687, Snai3, Cbfa2t3, Gm45743, Rpl13, ENSMUSG00000064450, Zfp276, ENSMUSG00000096037, Rab4a, 2310022B05Rik, Trim67, Disc1, Gm16237, 4930567H12Rik, ENSMUSG00000110498, Birc2, Gm47321, Gm47319, Fut4, Bkgd, Taf1d, Smco4, Zfp266, Olfm2,
Shfl, Mrpl4, Mir1900, Gm47079, Atg4d, Qtrt1, Gm16853, Dnm2, Carm1, Dock6, ENSMUSG00000097701, St14, Gm31408, Kcnj1, Ets1, 4930581F22Rik, Dcps, Gm25630, Slc37a2, Gm48081, Or8g2, Grik4, Oaf, Gm30373, Cbl,
Dpagt1, H2ax, ENSMUSG00000105072, Gm48853, ENSMUSG00000060380, Tmem25, Gm48702, Gm48719, Jaml, Tmprss4, Mir7086, Gm47544, Nxpe1-ps, Rexo2, Ttc12, Sik2, Gm32742, Pou2af1, Arhgap20, Gm6980, Fdx1, Zc3h12c, Gm47957, Poglut3, 4930550C14Rik,
Slc35f2, Nrg4, Tmem266, Gm23407, Scaper, Gm7435, Pstpip1, Gm37842, Sin3a, Sema7a, ENSMUSG00000097604, Rec114, Celf6, Myo9a, Senp8, 9230112J17Rik, Tle3, Paqr5, Fem1b, Cln6, ENSMUSG00000094201, Map2k5, 2300009A05Rik, Gm16759, Dennd4a,
Lactb, Vps13c, Fam81a, Gm10642, Rfx7, 4930509E16Rik, Nedd4, Gnb5, Mapk6, 4933433G15Rik, Tmod3, Lysmd2, Sack1b, Elovl5, Gsta2, Mto1, Gm17324, Senp6, Myo6, ENSMUSG00000102882, Ttk, Ibtk, ENSMUSG00000103715, Gm47604, Syncrip,
Bcl2a1a, Bcl2a1b, Gm29094, Mthfs, 4930524O08Rik, Morf4l1, Adamts7, Lrrc78, Zbtb38, C430002N11Rik, ENSMUSG00000101209, Rbp2, Mras, Msl2, ENSMUSG00000085168, Mrpl3, Ppm1m, Tlr9, Abhd14b, Abhd14a, Pcbp4, Gm28959, 6430571L13Rik, Hyal2, Gm9917,
Sema3f, Rnf123, Dag1, Gpx1, Gm37401, Qrich1, Impdh2, Pfkfb4, Gm38004, Gm42638, Setd2, Nradd, Gm10030, Ccr4, Gm2415, Gm16295, Vill, Xylb, Exog, 4930516B21Rik, Scn5a, ENSMUSG00000084706, Trak1, Lyzl4, 1700048O20Rik,
Gm49343, Gm47128, Cxcr6, Gm2774, Usp27x, Gm14379, Foxp3, Plp2, Praf2, Ccdc120, Gm14799, Gm6787, AA414768, ENSMUSG00000093217, Cask, Kdm6a, Gm14636, Pgrmc1, Akap17b, Septin6, Rhox13, Ocrl, Zdhhc9, Aifm1, Mbnl3,
Rtl8b, Xlr, ENSMUSG00000085808, Ids, Eola1, Mtmr1, Cetn2, Nsdhl, Emd, Gab3, ENSMUSG00000088278, Prrg1, ENSMUSG00000081796, Mir223hg, Il2rg, ENSMUSG00000092463, Med12, Ercc6l, Hdac8, Phka1, Xist, Jpx, ENSMUSG00000099189, Uprt, Cox7b,
P2ry10b, Timm8a1, Nxf7, Tcp11x2, ENSMUSG00000081187, Huwe1, Hsd17b10, Kantr, Mageh1, 9530051G07Rik, Nbdy, ENSMUSG00000109128, Acot9, Pdha1, Gm15203, Syap1, Zrsr2, Gm15261, ENSMUSG00000086695
